Organism: Drosophila melanogaster
Source: Alliance of Genome Resources disease annotations
Evidence codes: IEA electronic annotation

Associated genes (6):
- Akt (Akt kinase): marker via orthology, IEA based on Akt1 (Rno)
- AspRS (Aspartyl-tRNA synthetase): implicated via orthology, IEA based on DARS1 (Hsa)
- Atg6 (Autophagy-related 6): marker via orthology, IEA based on Becn1 (Rno)
- Atg7 (Autophagy-related 7): marker via orthology, IEA based on Atg7 (Rno)
- foxo (forkhead box, sub-group O): marker via orthology, IEA based on Foxo4 (Rno)
- Nos (Nitric oxide synthase): marker via orthology, IEA based on Nos2 (Rno)

Further genes annotated to more specific terms (81):
atl Pi4KIIIalpha Tbcb CG3740 MetRS-m CG43998 CG11141 PAPLA1 cos sws CG7149 M6 CG43999 Arl6IP1 AMPdeam Tom70 Nt5b Fic Hsp60A Sod1 MetRS BORCS7 CG10435 P5CS Vsp37A
Strump Pbp95 spartin CG4960 Spg7 Rtnl2 Pect Tmem63 CG33502 CG32500 CG13531 CG33090 Seipin ReepB Sptz CG1309 Rpt3 whd CalpB CG30100 Sod3 Nrg Khc Eaat1 ReepA
CG8043 Rtnl1 CG34194 Als2 unc-104 L2HGDH Fa2h Syb Cyp18a1 Drp1 Hsp60C Rpt3R anne Kap-alpha3 PheRS-m Klc spict CG9706 spas CG32857 Nazo alpha-Spec Hsp60D CalpA Afg3l2
Uch ATPsynC Hsp60B CG13601 CG33116 Trpm

Disease: paraplegia
Severe or complete loss of motor function in the lower extremities and lower portions of the trunk. This condition is most often associated with SPINAL CORD DISEASES, although BRAIN DISEASES; PERIPHERAL NERVOUS SYSTEM DISEASES; NEUROMUSCULAR DISEASES; and MUSCULAR DISEASES may also cause bilateral leg weakness.
Identifier: DOID:607
Synonyms: ataxic paraplegia; Cerebral Paraplegia; Flaccid Paraplegia; lower paraplegia; Paralysis, Legs; Paralysis, Lower Extremities
Parent terms: is a central nervous system disease; is a Paralysis
Child terms with annotated genes: SPOAN syndrome (1); hereditary spastic paraplegia (80)
